Relations of Homo sapiens PPOX in MSigDB transcription factor motif sets, through Pathway Commons

PPOX has its expression controlled by FOXF2; GATA1; GATA2; KLF12; LMO2; MAZ; MECOM; MEF2A; PAX4; POU1F1; POU3F2; RFX1; TCF3.